# negative regulation of interleukin-1 production

Organism: Gallus gallus
Source: Gene Ontology annotations
Aspect: biological process
Evidence codes: IEA electronic annotation

Any process that stops, prevents, or reduces the frequency, rate, or extent of interleukin-1 production.

Genes annotated directly (1):
- GAS6 (growth arrest specific 6): involved in, IEA

Further genes annotated to more specific terms (9):
- CPTP (ceramide-1-phosphate transfer protein)
- SERPINB1 (serpin family B member 1)
- APOA1 (apolipoprotein AI)
- IGF1 (insulin like growth factor 1)
- ZC3H12A (zinc finger CCCH-type containing 12A)
- GHRL (ghrelin/obestatin prepropeptide)
- GHSR (growth hormone secretagogue receptor)
- TNFAIP3 (TNF alpha induced protein 3)
- FFAR4 (free fatty acid receptor 4)

Identifier: GO:0032692
Synonyms: down regulation of interleukin-1 production; down-regulation of interleukin-1 production; downregulation of interleukin-1 production; negative regulation of IL-1 production
Parent terms: is a negative regulation of cytokine production; is a regulation of interleukin-1 production
Regulates: negatively regulates interleukin-1 production
Child terms with annotated genes: negative regulation of interleukin-1 beta production (9)
